Organism: Homo sapiens
Source: SynGO

Annotated genes (1):
- MAPK10 (mitogen-activated protein kinase 10): PMID 23838184 (cultneuron, nonneuron, confocal, wb, generic, overexpression)

Synaptic term: postsynaptic Golgi apparatus
GO term: GO:0150051
